Organism: Homo sapiens
Source: miEAA, GO Annotations indirect mature

microRNAs (67):
- hsa-miR-4430
- hsa-miR-4287
- hsa-miR-891a-3p
- hsa-miR-342-3p
- hsa-miR-5698
- hsa-miR-485-5p
- hsa-miR-4695-3p
- hsa-miR-98-5p
- hsa-let-7f-5p
- hsa-miR-4458
- hsa-miR-6831-5p
- hsa-miR-4668-5p
- hsa-miR-324-5p
- hsa-miR-3714
- hsa-miR-7113-3p
- hsa-let-7d-5p
- hsa-miR-564
- hsa-miR-3927-3p
- hsa-let-7g-5p
- hsa-miR-3652
- hsa-miR-95-5p
- hsa-miR-197-3p
- hsa-miR-5010-3p
- hsa-miR-5693
- hsa-miR-142-3p
- hsa-miR-504-3p
- hsa-miR-592
- hsa-miR-4711-3p
- hsa-miR-3135b
- hsa-miR-4469
- hsa-miR-3613-3p
- hsa-let-7a-5p
- hsa-miR-7160-5p
- hsa-miR-4500
- hsa-miR-124-3p
- hsa-miR-2276-5p
- hsa-let-7c-5p
- hsa-miR-6787-3p
- hsa-miR-6892-3p
- hsa-miR-122-5p
- hsa-miR-202-3p
- hsa-miR-548an
- hsa-miR-5197-3p
- hsa-let-7e-5p
- hsa-miR-642a-5p
- hsa-let-7i-5p
- hsa-miR-6821-5p
- hsa-miR-4519
- hsa-miR-3686
- hsa-miR-26b-5p
- hsa-miR-665
- hsa-miR-6867-3p
- hsa-let-7b-5p
- hsa-miR-6884-5p
- hsa-miR-122b-5p
- hsa-miR-4685-3p
- hsa-miR-4280
- hsa-miR-7162-3p
- hsa-miR-4650-3p
- hsa-miR-143-5p
- hsa-miR-6768-3p
- hsa-miR-4478
- hsa-miR-24-3p
- hsa-miR-219b-3p
- hsa-miR-6499-3p
- hsa-miR-3929
- hsa-miR-4484

microRNA set: nucleoside triphosphate adenylate kinase activity (GO:0046899)
